AIRE (autoimmune regulator)
Homo sapiens, ChEA3 tissue library, heart

Content: genes co-expressed with the factor in samples of this tissue

Co-expressed genes (300):
KHDRBS3, SOCS5, GAPDHP61, MAN1A1, RTEL1P1, RP11-211A18.1, ANGPT2, TGFBR3, S1PR2, TRPS1, HGF, SPRED1, PCSK1, ESYT2, COL6A3, SH3BP2, DCLK1, EDNRB, ABCA6, KLF7P1, RP11-1070B7.3, LAMC1, IPMK, NPTX2, IL18R1,
PITPNC1, CHI3L1, NID1, LAMA4, PCDH18, NUFIP2, SAMD8, SPRY1, PLIN2, APOE, KCNS2, AC096921.2, RP11-384A12.1, SPAG9, STEAP2, RP11-632K20.7, STK17B, PROZ, ZNF395, PLSCR1, SH2D3A, LAMA2, SOAT1, RP11-299A16.1, MCL1,
C7, SNED1, TBC1D30, POTEH, IL6R, RP11-1348G14.1, KCNG4, RP11-214J9.1, CTB-159G17.4, FLCN, RNF149, NOA1, UIMC1, RP11-603K19.1, COX6B2, STK3, NBEAL1, HERC4, FOXO3, TBCCD1, NAMPT, FOXN2, RUFY3, SYAP1, C2CD2,
C1orf174, PARP14, PPP1R8P1, SIX2, PDE12, AGO3, BACH1, STC1, HILPDA, PPL, IAPP, CRYBG1, PDE8A, PPARG, FNIP1, MEFV, TMEM154, TEP1, NOCT, ZBTB3, ACER2, PRXL2C, CYP3A43, NDUFB4P6, PTPRG,
MTND2P12, GK5, ICOSLG, OTULIN, AC005086.3, SPIB, RP11-474D14.2, SLC52A1, CRCP, CLDN23, RP11-823P9.3, KITLG, ZNF841, H6PD, PAG1, DPYSL2, PDE7B, TAF4B, RP5-859M6.1, CHST2, RP11-229P13.2, ARFGEF1, RPS15AP6, ZNF394, SLC35F5,
RP11-98J23.1, EBF2, COA7, RP11-536P16.2, TJP2, SRPX, PLPP3, ECPAS, LRRC57, CNR1, ABCA13, IL33R, HECTD1, VCPIP1, ZNF500, CCL20, RWDD4P1, SNTB2, SLC4A7, DNAH17, XIAP, ADAMTS4, AC010886.2, RP11-235E17.2, STAMBPL1,
SYT5, MOXD1, USP17L7, TBC1D16, LRRC58, COL6A2, RPL3P6, HPS3, IL1RAP, RP11-301A5.2, RP11-709A23.2, CLIP2, RYKP1, CLNK, REEP3, KCTD3, SMARCD2, RP4-701O16.5, ATM, RBMS3, SIDT1, EIF2A, CCNB2P1, RP11-648O15.1, PWWP2A,
AL360294.1, COL6A1, CPNE8, TTC39B, ACP7, RP11-674I16.1, LPO, CTD-2540L5.9, SETX, RNF114, RP11-81B10.2, RPL5P11, XPNPEP2, RP1-315G1.1, TMEM213, KBTBD2, RP11-162A12.3, RBMS1, DSEL, ELF2, AC002366.3, SNX29P1, RP4-687K1.2, ANKRD10, PURA,
AC012454.4, AOX1, APOBEC3D, UBXN7, PDGFRB, CYP1B1, TADA2A, PPEF2, NBAS, PBOV1, NDRG1, MKLN1, SPATA6, GAS1, AHCTF1, DNAJC3, SNTB1, TRPM7, SLC5A5, CA13, GPSM2, AGFG1, EDEM3, ZCCHC4, EPHA3,
SMIM3, PGPEP1, RASSF8, AIPL1, MEIS3P1, CHST1, DYNC2H1, RP11-451H23.1, GDAP2, DDX60, CRELD2, HOOK3, INVS, WDR36, ZNF783, TRIM65, MLH3, KLC3, PCDHGA11, AC092664.1, PIK3R4, TAS2R4, MAP3K2, RIPOR2, MLANA,
EPHA10, SVEP1, CPED1, ASAP3, EXOC8, TASOR, RAP2A, IFNAR1, TNFSF11, LRP11, IFIT5, DDX10P1, ZNF558, RAB33B, OAF, MAP4K1, TMEM64, CACUL1, CEPT1, NUP98, B3GNT9, RP11-113K21.1, TBC1D27P, CCNH, SBNO2,
TRMT10B, TSHR, KCNJ14, EEIG2, CGAS, PTAR1, SNX18, TFPI, SAV1, AC063976.7, WFDC8, POU5F1P5, TRIM38, ITGAX, ZNF426, N4BP2L2, DENND4C, RAB8B, KICS2, SYTL2, PHC3, F2RL1, ZNF329, RASAL2, NAA16
